GO term: acid secretion
Species: Mus musculus
Database: Gene Ontology annotations
Description: The controlled release of acid by a cell or a tissue.
Identifier: GO:0046717
Parent terms: is a secretion
Child terms with annotated genes: gastric acid secretion (10); gamma-aminobutyric acid secretion (10); bile acid secretion (7); citric acid secretion (1); lactic acid secretion (3); oxalic acid secretion (2)
Aspect: biological process
Evidence codes: IEA electronic annotation; ISO sequence orthology

Genes annotated directly (3):
- Slc22a16 (solute carrier family 22 (organic cation transporter), member 16): involved in, ISO
- Drd2 (dopamine receptor D2): involved in, ISO; IEA
- Drd3 (dopamine receptor D3): involved in, ISO

Further genes annotated to more specific terms (33):
- Abcb4 (ATP-binding cassette, sub-family B member 4)
- Acacb (acetyl-Coenzyme A carboxylase beta)
- Agxt (alanine-glyoxylate aminotransferase)
- Apba1 (amyloid beta precursor protein binding family A member 1)
- Best1 (bestrophin 1)
- Cacna1a (calcium channel, voltage-dependent, P/Q type, alpha 1A subunit)
- Cacnb4 (calcium channel, voltage-dependent, beta 4 subunit)
- Casr (calcium-sensing receptor)
- Cckar (cholecystokinin A receptor)
- Cckbr (cholecystokinin B receptor)
- Chrm5 (cholinergic receptor, muscarinic 5)
- Crh (corticotropin releasing hormone)
- Fabp1 (fatty acid binding protein 1, liver)
- Ghrl (ghrelin)
- Hrh2 (histamine receptor H2)
- Kcnq1 (potassium voltage-gated channel, subfamily Q, member 1)
- Myc (Myc proto-oncogene, bHLH transcription factor)
- Nf1 (neurofibromin 1)
- Nherf1 (NHERF family PDZ scaffold protein 1)
- Nmu (neuromedin U)
- Pak1 (p21 (RAC1) activated kinase 1)
- Pnoc (prepronociceptin)
- Slc25a12 (solute carrier family 25 (mitochondrial carrier, Aralar), member 12)
- Slc26a6 (solute carrier family 26, member 6)
- Slc26a7 (solute carrier family 26, member 7)
- Slc32a1 (solute carrier family 32 (GABA vesicular transporter), member 1)
- Slc51a (solute carrier family 51, alpha subunit)
- Slc51b (solute carrier family 51, beta subunit)
- Slc9a4 (solute carrier family 9 (sodium/hydrogen exchanger), member 4)
- Snx10 (sorting nexin 10)
- Stard10 (StAR related lipid transfer domain containing 10)
- Trpc4 (transient receptor potential cation channel, subfamily C, member 4)
- Umod (uromodulin)
